abnormal posterior longitudinal ligament morphology
Mus musculus, Mouse Genome Informatics, Mammalian Phenotype annotations of single-gene genotypes

any structural anomaly of the ligament that runs within the vertebral canal along the posterior aspect of the vertebral bodies; it is attached mainly to the intervertebral (IV) discs and less so to the posterior aspects of the vertebral bodies from C2 (axis) to the sacrum, often bridging fat and vessels between the ligament and the bony surface; it weakly resists hyperflexion of the vertebral column and helps prevent or redirect posterior herniation of the nucleus pulposus of an IV disc; the posterior longitudinal ligament is well provided with nociceptive (pain) nerve endings and is a much narrower, somewhat weaker band than the anterior longitudinal ligament

Identifier: MP:0030783
Parent terms: is a abnormal vertebral column morphology; is a abnormal ligament morphology

Genes whose perturbation gives this phenotype (1):
- Enpp1 (ectonucleotide pyrophosphatase/phosphodiesterase 1): Enpp1<ttw>/Enpp1<ttw> PMID:9359030; Enpp1<ttw-Ham>/Enpp1<ttw-Ham> PMID:24770645
